GO0046952 ketone body catabolic process
Homo sapiens, miEAA, miRWalk GO mature

microRNAs (7):
hsa-miR-23b-3p, hsa-miR-1-3p, hsa-miR-21-5p, hsa-miR-1260b, hsa-miR-26b-5p, hsa-miR-100-5p, hsa-miR-155-5p
